Transcription factor: HOPX (HOP homeobox)
Species: Homo sapiens
Database: TFLink, small-scale evidence

Targets (4):
- FGFR1 (fibroblast growth factor receptor 1): inferred by curator [TRRUST]; PMID 21256618, 29087512
- FOS (Fos proto-oncogene, AP-1 transcription factor subunit): inferred by curator [TRRUST]; PMID 19173292, 29087512
- FLG (filaggrin): inferred by curator [TRRUST]; PMID 21256618, 29087512
- LORICRIN (loricrin cornified envelope precursor protein): inferred by curator [TRRUST]; PMID 21256618, 29087512
